CNBP (CCHC-type zinc finger nucleic acid binding protein)
Homo sapiens, TFLink, small-scale evidence

Targets (1):
- MYC (MYC proto-oncogene, bHLH transcription factor): inferred by curator [TRRUST]; PMID 23774591, 29087512
